# Tumor Expansion

Organism: Homo sapiens
Source: DisGeNET, all sources
Class: Neoplastic Process

Score below 0.1, mostly text-mined (46):
MMP14, PTEN, CXCR4, RASD1, ADA, AKT1, CHI3L1, VCAN, ERBB3, F2R, FOXO3, GDNF, HIF1A, HLA-G, HPGD, HSPA4, IL6, IL6ST, ITGAM, KNG1, GNE, NOS2, PDC, PIK3CA, PIK3CB,
PIK3CD, PIK3CG, PLG, PTPRF, CCL7, TIMP2, TIMP3, VEGFA, NR1I2, LRPPRC, ALDH1L1, HPSE, SETD2, ZBTB7A, GDE1, ADA2, SLC52A2, SESN2, PWAR1, MIR143, MIR205

UMLS: C1519678
